Organism: Candida dubliniensis CD36
Source: Gene Ontology annotations
Aspect: molecular function
Evidence codes: ISM sequence model

Genes annotated directly (4):
- tS(AGA)1: enables, ISM PMID:9023104
- tS(AGA)2: enables, ISM PMID:9023104
- tS(AGA)3: enables, ISM PMID:9023104
- tS(AGA)4: enables, ISM PMID:9023104

GO term: UCU codon-amino acid adaptor activity
A triplet codon-amino acid adaptor activity that recognizes a UCU codon.
Identifier: GO:0033405
Synonyms: TCT codon-amino acid adaptor activity
Parent terms: is a triplet codon-amino acid adaptor activity
